# maple syrup urine disease type IA

Organism: Drosophila melanogaster
Source: Alliance of Genome Resources disease annotations
Evidence codes: IEA electronic annotation

A maple syrup urine disease characterized by mental and physical retardation, feeding problems, and a maple syrup odor to the urine that has material basis in homozygous or compound heterozygous mutation in the BCKDHA gene, which encodes the E1-alpha subunit of the branched-chain alpha-keto acid dehydrogenase complex (BCKDC), on chromosome 19q13.

Associated genes (1):
- BckdhA (Branched chain keto acid dehydrogenase E1 subunit alpha): implicated via orthology, IEA based on BCKDHA (Hsa)

Identifier: DOID:0061203
Synonyms: BCKDHA-RELATED DISORDER; Maple Syrup Urine Disease, Intermediate, Type IA; Maple Syrup Urine Disease, Type 1A; MSUD1A
Parent terms: is a autosomal recessive disease; is a maple syrup urine disease
